positive regulation of cellular protein catabolic process (GO:1903364)
Drosophila melanogaster, FlyEnrichr library GO Biological Process GeneRIF Predicted zscore

Set type: genes predicted for the term from their co-expression with genes already linked to it

Genes (52):
- Delta (delta)
- EcR (Ecdysone receptor)
- Lac (Lachesin)
- N (Notch)
- uif (uninflatable)
- Inx3 (Innexin 3)
- ed (echinoid)
- ft (fat)
- bowl (brother of odd with entrails limited)
- CtBP (C-terminal Binding Protein)
- noc (no ocelli)
- AGO1 (Argonaute-1)
- sinu (sinuous)
- TBPH (TAR DNA-binding protein-43 homolog)
- PlexA (Plexin A)
- Ephrin (ephrin)
- smo (smoothened)
- jing (jing)
- emc (extra macrochaetae)
- Cbp80 (cap binding protein 80)
- Dlish (Dachs ligand with SH3s)
- snRNP-U1-70K (small ribonucleoprotein particle U1 subunit 70K)
- ogre (optic ganglion reduced)
- mth (methuselah)
- fj (four-jointed)
- Eph (Eph receptor tyrosine kinase)
- fz2 (frizzled 2)
- aPKC (atypical protein kinase C)
- sn (singed)
- trn (tartan)
- 18w (18 wheeler)
- Nrx-IV (Neurexin IV)
- ci (cubitus interruptus)
- nkd (naked cuticle)
- PlexB (Plexin B)
- MED24 (Mediator complex subunit 24)
- shg (shotgun)
- Doc2 (Dorsocross2)
- alpha-Cat (alpha Catenin)
- exd (extradenticle)
- wg (wingless)
- Tollo (tollo)
- rump (rumpelstiltskin)
- dlp (dally-like)
- ec (echinus)
- fz (frizzled)
- Inx2 (Innexin 2)
- Psi (P-element somatic inhibitor)
- Utx (Utx histone demethylase)
- heph (hephaestus)
- drl (derailed)
- Wnt5 (Wnt oncogene analog 5)
